Gene list: Sparse Eyelashes
Species: Homo sapiens
Database: Harmonizome dataset DisGeNET Gene-Phenotype Associations
Description: Decreased density/number of eyelashes. (Human Phenotype Ontology, HP_0000653)
Link: https://www.disgenet.org/browser/0/1/0/C1843300
Set type: phenotype
Association: gene-phenotype associations curated from genetic association studies
Measurement: genetic association by data aggregation from genome-wide association and other genetic association studies

Genes (58):
- LPAR6 (lysophosphatidic acid receptor 6)
- LIPH (lipase H)
- DLX4 (distal-less homeobox 4)
- CLDN1 (claudin 1)
- B4GALT7 (beta-1,4-galactosyltransferase 7)
- CST6 (cystatin E/M)
- BRAF (B-Raf proto-oncogene, serine/threonine kinase)
- NOP10 (NOP10 ribonucleoprotein)
- GJA1 (gap junction protein alpha 1)
- SNRPE (small nuclear ribonucleoprotein polypeptide E)
- EDNRA (endothelin receptor type A)
- FIG4 (FIG4 phosphoinositide 5-phosphatase)
- KRT74 (keratin 74)
- RPL21 (ribosomal protein L21)
- NF1 (neurofibromin 1)
- ZMPSTE24 (zinc metallopeptidase STE24)
- ALX4 (ALX homeobox 4)
- CDH3 (cadherin 3)
- DPH1 (diphthamide biosynthesis 1)
- DKC1 (dyskerin pseudouridine synthase 1)
- DOLK (dolichol kinase)
- BANF1 (barrier to autointegration nuclear assembly factor 1)
- GJB6 (gap junction protein beta 6)
- EDA (ectodysplasin A)
- KANK2 (KN motif and ankyrin repeat domains 2)
- APCDD1 (APC down-regulated 1)
- GTPBP2 (GTP binding protein 2)
- LSS (lanosterol synthase)
- SPINK5 (serine peptidase inhibitor Kazal type 5)
- WDR35 (WD repeat domain 35)
- EDARADD (EDAR associated via death domain)
- FBN2 (fibrillin 2)
- ALX1 (ALX homeobox 1)
- NECTIN4 (nectin cell adhesion molecule 4)
- EDAR (ectodysplasin A receptor)
- ITGA3 (integrin subunit alpha 3)
- TSR2 (TSR2 ribosome maturation factor)
- DSG4 (desmoglein 4)
- MPLKIP (M-phase specific PLK1 interacting protein)
- TMCO1 (transmembrane and coiled-coil domains 1)
- PTPN11 (protein tyrosine phosphatase non-receptor type 11)
- SOX18 (SRY-box transcription factor 18)
- KRT25 (keratin 25)
- HR (HR lysine demethylase and nuclear receptor corepressor)
- GJB2 (gap junction protein beta 2)
- KREMEN1 (kringle containing transmembrane protein 1)
- COL11A1 (collagen type XI alpha 1 chain)
- DSP (desmoplakin)
- POLR3A (RNA polymerase III subunit A)
- TRPS1 (transcriptional repressor GATA binding 1)
- EBP (EBP cholestenol delta-isomerase)
- LMNA (lamin A/C)
- TP63 (tumor protein p63)
- VAC14 (VAC14 component of PIKFYVE complex)
- ANTXR1 (ANTXR cell adhesion molecule 1)
- NECTIN1 (nectin cell adhesion molecule 1)
- NHP2 (NHP2 ribonucleoprotein)
- MBTPS2 (membrane bound transcription factor peptidase, site 2)
